Organism: Escherichia coli K-12
Source: Gene Ontology annotations
Aspect: molecular function
Evidence codes: EXP inferred from experiment; IEA electronic annotation

Genes annotated directly (1):
- murG (N-acetylglucosaminyl transferase): enables, EXP PMID:10338150; EXP PMID:12538870; EXP PMID:1649817; IEA

GO term: UDP-N-acetyl-D-glucosamine:N-acetylmuramoyl-L-alanyl-D-glutamyl-meso-2,6-diaminopimelyl-D-alanyl-D-alanine-diphosphoundecaprenol 4-beta-N-acetylglucosaminlytransferase activity
Catalysis of the reaction: di-trans-octa-cis-undecaprenyl diphospho-N-acetyl-alpha-D-muramoyl-L-alanyl-D-glutamyl-meso-2,6-diaminopimeloyl-D-alanyl-D-alanine + UDP-N-acetyl-alpha-D-glucosamine = di-trans-octa-cis-undecaprenyl diphospho-[N-acetyl-alpha-D-glucosaminyl-(1->4)]-N-acetyl-alpha-D-muramoyl-L-alanyl-D-glutamyl-meso-2,6-diaminopimeloyl-D-alanyl-D-alanine + H+ + UDP.
Identifier: GO:0051991
Parent terms: is a acetylglucosaminyltransferase activity
